ZNF766 (Homo sapiens): relations recorded in curated interaction databases

ZNF766 interacts with ARHGAP24 (BioGRID) [PMID 36168627]; CPSF7 (IntAct/BioGRID) [PMID 26496610]; DDX39A (BioGRID) [PMID 32393512]; FHL5 (IntAct/BioGRID) [PMID 32296183]; LTBP2 (BioGRID) [PMID 33961781]; MDM2 (IntAct) [PMID 20195357]; NOTCH2 (BioGRID) [PMID 33961781]; RPL13 (BioGRID) [PMID 33961781]; TRIM28 (IntAct/BioGRID) [PMID 28514442, 33961781]; ZRANB1 (BioGRID) [PMID 35944360].